Gene set: ZAP70 human kinase ARCHS4 coexpression
Species: Homo sapiens
Database: Enrichr library ARCHS4 Kinases Coexp
Set type: genes whose expression correlates most with the named gene across public RNA-seq samples
Resource: http://amp.pharm.mssm.edu/archs4

Genes (299):
ABCA7, ABHD17A, ABTB1, AC093162.5, ACAP1, ADAM8, ADCY7, ADGRE5, AKNA, ANKRD13D, ANO9, AOAH, APBB1IP, ARAP1, ARHGAP25, ARHGAP27, ARHGAP30, ARHGAP4, ARHGAP45, ARHGAP9, ARHGEF18, ARL4C, ARRB2, ARRDC2, ATG16L2,
ATP2A3, ATP8B2, BCL11B, BTG1, BTN3A1, BTN3A3, C11orf21, CACNA1I, CARD11, CARMIL2, CASP8, CCDC69, CCDC88B, CCDC88C, CCND3, CD247, CD28, CD37, CD3E, CD4, CD5, CD53, CD6, CD7, CDC25B,
CDC42SE1, CFP, CHD3, CORO1A, CORO7, COTL1, CRTC2, CSK, CSNK1G2, CTB-133G6.1, CTD-2207O23.3, CTDSP1, CXCR5, CYBA, CYBC1, CYLD, CYTH1, CYTH4, CYTIP, DEF6, DENND1C, DENND2D, DENND4B, DGKQ, DGKZ,
DNAH1, DOCK2, DOCK8, DOK2, DPEP2, EEIG1, EFHD2, EHBP1L1, EML3, ETS1, EVI2B, EVL, FAM193B, FAM53B, FAM78A, FCGR3A, FCHSD1, FGD3, FGR, FLI1, FMNL1, FYB1, FYN, GBP2, GIMAP1,
GIMAP1-GIMAP5, GIMAP4, GIMAP5, GIMAP6, GIMAP8, GMIP, GNAI2, GPSM3, GRK2, GRK6, GVINP1, GZMM, HCLS1, HDAC10, HDAC7, HLA-A, HLA-B, HLA-C, HLA-E, ICAM3, IKZF1, IKZF3, IL10RA, IL16, IL17RA,
IL27RA, IL2RB, IL7R, INPP4A, INPP5D, IRF1, ITGAL, ITGB2, ITK, ITPKB, JADE2, JAK3, JAML, JUNB, KCNA3, KCNAB2, KDM2A, KLF13, KLF2, LAPTM5, LAT, LCK, LCP1, LCP2, LDLRAP1,
LEF1, LENG8, LFNG, LIMD2, LIME1, LRCH4, LRRC25, LSP1, MAP3K3, MED15, MLLT6, MOB3A, MSN, MYO1F, MYO1G, NADK, NBEAL2, NCKAP1L, NFAM1, NFATC2, NLRC3, NLRC5, NLRP1, NOP53, NUP210,
OGT, P2RY8, PACS1, PARP10, PARVG, PBXIP1, PDCD1, PGGHG, PIK3CD, PIK3IP1, PIK3R5, PITPNM1, PLCB2, PPM1M, PPP1R18, PPP6R1, PREX1, PRF1, PRKCH, PRKD2, PSD4, PSTPIP1, PTK2B, PTPN6, PTPRC,
PTPRCAP, PXN, R3HDM4, RAB43, RAC2, RASA3, RASAL3, RASGRP1, RASGRP2, RASSF5, RBL2, RCSD1, RGS14, RGS19, RIN3, RIPOR2, RNF166, RNF44, RNPEPL1, RP11-1094M14.8, RP11-564A8.8, RP11-686D22.10, RPS6KA1, RUNX3, S1PR4,
S1PR5, SAP25, SASH3, SBNO2, SELL, SELPLG, SEMA4D, SEPTIN1, SEPTIN9, SETD1B, SF1, SH3BP1, SHKBP1, SIGIRR, SIPA1, SLC12A9, SMAP2, SNX20, SPOCK2, SRRM2, STAT5B, STAT6, STK10, STK38, STXBP2,
SUN2, SYTL1, TAGAP, TAP1, TAP2, TBC1D10C, TCF7, TCIRG1, TECPR1, TEPSIN, TGFB1, THEMIS2, TLE5, TMC6, TMC8, TMEM259, TMEM63A, TMEM71, TNFRSF14, TNFRSF1B, TRABD, TRAF3IP3, TRANK1, TRAPPC10, TRAPPC14,
TRAV13-2, TRAV20, TRAV23DV6, TRBC1, TRBC2, TRBV24-1, TRBV3-1, TSC22D4, TUBGCP6, TXNIP, TYK2, UBA7, UNC13D, USP20, VASP, VAV1, VSIR, WAS, WIPF1, XPO6, YPEL3, ZDHHC18, ZNF276, ZNF831
